# OSR2 (odd-skipped related transciption factor 2)

Organism: Homo sapiens
Source: ChEA3 tissue library, lung
Content: genes co-expressed with the factor in samples of this tissue

Co-expressed genes (300):
KLK5, JPH2, THAP12P8, GPC1, TMEM278, TRIM29, KRT13, GPR78, PANX2, MAL, HMGA1P5, SOX15, UPK2, VGLL1, ALPP, IGFBP6, RP11-736N17.9, ALDH1A3, TMEM184B, CHPF, KLK7, OBSL1, ECEL1P1, RP5-878I13.2, QPRT,
ATP6V1B1, FSCN1, JDP2, IGFBP3, MICALL1, NLGN2, ZNF488, ZNF628, DAG1, C8orf82, TMEM139, TPRN, TRIM17, SULF2, CTXN1, USP5, PABPC4, NAT2, VASN, RP11-989E6.13, TACSTD2, WNT7B, PLEKHG6, KLK6, PTGES,
DUXAP2, CACNG4, KLK8, TNFRSF21, MBOAT7, ZNF865, FBXL19, NLRP2, MUC20, C1QTNF6, AMN, UGT1A3, CLDN9, KEAP1, PLPPR2, SLC6A9, AKT1S1, FZD2, SOX12, MEX3D, NKX6-1, REPIN1, IGLJCOR18, CAPN1, SH3BP4,
GREP1, ABCD1, CAMK2G, MAB21L4, CITED4, DDA1, ARHGAP23, RGS7, KAZALD1, AIF1L, TLE1, ZFPM1, SBK3, MFAP5, UGT1A4, ANXA8L1, CST5, ANKRD2, PALM3, RNF224, SRMS, C22orf23, AC005722.4, CHERP, SP6,
FTH1P19, DAP, CPTP, RPUSD1, CYTH3, PGLS, UBALD1, BCL9L, SLC28A1, RAP2CP1, FBRS, TRAF7, CDKN2A, PLK2, SLC25A10, PIEZO1, CERCAM, FSTL5, TMEM198, ANXA8, SLC47A2, FBXO2, SLC29A3, PLAAT3, RP11-40F6.1,
SLC2A4RG, SCAF1, TMEM238, RP11-719K4.3, AP1S1, PIK3R2, HDLBP, ZNF358, ADRM1, MAGEA6, NHSL3, CHPF2, GPR158, ZNF444P1, C1orf122, MLST8, U2AF2, TSEN34, FOXO6, MAG, LASP1, CUL3, ADAMTS12, RP4-740C4.5, MLF2,
GIPC1, CHST14, RNF151, ANKRD33B, YKT6, ZNF861P, ABTB2, TFG, AMOTL2, UBE2H, INHBB, UGT1A6, MGAT4B, SHISA4, CBX6, FGD1, PROSER2, TEAD3, C6orf132, RHOD, FRMD8P1, AHSA1, ZNF777, SLC6A17, RAVER1,
KLF16, ZNF768, RP11-885L14.1, SEZ6L2, EPHB6, STX5, DLST, FAHD2P1, EFHD1, TSC22D4, CFD, TKT, BMP4, KRT7, TP53, GPRC5B, CLDN4, FAM234A, MAGEA3, DOCK3, ARMC5, NR2F6, ROM1, PKP2, PLD2,
MAGEA2B, ERI3, HSF1, AAMP, GJB3, LRRC42, EMD, EXOC3, REEP6, CSAG3, TRMT61A, NACC1, AL135787.1, G6PD, KREMEN2, AGAP1, LLGL1, SCYL1, PPT2, ZNF787, L1CAM, ABHD8, CLDN7, HOMER3, MYPOP,
PPP2R3A, CDK5, PCNX3, MCAT, CDC42BPB, BOK, TBC1D10B, MAZ, TMEM221, TMEM250, RBBP8NL, MOSPD3, CLUH, INHA, ISOC2, PTX4, AGFG2, FAM131C, FNDC11, PTMS, CH507-9B2.2, CARM1, PXMP2, PSCA, RP1-4G17.5,
NPDC1, PRR15, RABEP2, WIPI2, SSH3, GPRC5A, TCFL5, PRRT1, RCC1L, PKN1, THAP4, PRR25, ZFPL1, NGF, SLC34A3, DYNC1H1, SNAPC2, ACTN4, GET4, ZBTB12, DECR2, WWC1, SFN, CADM4, GNB2,
ZNF282, PPP4C, MAJIN, KRT8, ANKS6, TSPAN17, ZMYND19, TRIM11, WNT9A, F10, TOR4A, EPB41L1, GDPD3, NT5DC2, COPS7A, TMIE, PGRMC2, MAP2K7, PACSIN1, TRPV6, TMC4, ZNF598, ITPRIPL2, EIF5A, BAG6
